SOX3 (SRY-box transcription factor 3)
Homo sapiens, ChEA3, GTEx co-expression library

Content: the 300 genes whose expression follows the factor's most closely across GTEx samples

Co-expressed genes (300):
GET1 PODXL2 DSCAM ZBTB8B CALY ZFR2 DLL3 LINC00237 BEX1 YWHAE MAP6 ATAT1 FAM169A RHBDD2 BSCL2 ZSCAN1 LYPD1 IQCK BEX2 TCEAL5 DZIP3 TERF2IP TMEM179 SLC22A17 BEX4
NALF1 SCD5 ZNF428 TMEM130 KCNIP1 MORN4 ENKUR DNAL1 TCEAL2 USP11 PHYHIPL MED29 C18orf32 MRFAP1 NORAD PCSK1N PAAF1 ERI3 FBXO2 HMX1 TCEAL6 NPAS3 OLIG1 PSMD10 NKAIN4
LRRC4B TNR MIR9-1HG EVI5L RND2 SPAG16 FBLL1 LY6H LHFPL3 CSPG5 OLIG2 BRD3OS TTYH1 MAGEH1 GDF1 NOL4 MMD2 RUFY3 CXXC4 BCAN LINC01574 PTN LUZP2 TBCB RADX
MAPRE3 COL20A1 FAM133A HAP1 BEX3 ADCYAP1R1 ZNF667-AS1 DNER METRN TMEM9 PNMA5 PNMA8A ZCCHC17 SOX1 CDIP1 PEA15 LANCL2 RTP5 PHACTR3 GDAP1 NLGN3 IQCE LIX1 SARAF GABRG1
PNMA3 PLEKHB1 DCLK2 IFT27 NICOL1 KIF3A CASD1 MIR9-2HG TCEAL7 CRMP1 MT3 HDDC2 NYAP1 CSMD3 CASC2 ARHGEF26-AS1 IL17D SCN3A B4GAT1 GNG4 NAT14 ENHO FAM181B OBI1-AS1 ARHGAP33
HDAC11 TCEA2 ABAT ADGRB1 NRSN1 TMA7 DNAH7 KIF1A ARL3 C12orf76 ASTN1 MRO TSR2 ADORA1 AMZ2P1 TMIE NTSR2 SHISA7 PPP2R2B UCHL1 TUBB2B C1orf122 RNFT2 KBTBD6 PCDH15
SERP2 FSD1L BEX5 MDGA2 MANEAL LYRM9 PCYT1B SEC61A2 SOX2 HACD3 NAP1L5 SLC7A14 CCDC106 GAREM2 NCAM2 RSPH1 GPR19 MSI1 FAM171B ERBB4 BAALC FAM120C NDRG2 PACRG PTPRZ1
SH3GL3 CPE ATCAY STOX1 SCG3 KIF6 ECE2 POU3F2 GNAO1 JAKMIP3 CSTPP1 GRID1 GABARAPL2 LINC01930 LINC00683 KCTD13 SYT5 SCOC COL9A2 SLC4A8 ALDH5A1 SORCS3 SLC9A6 STMN3 REEP2
CPT1C BAALC-AS2 ASPHD1 CALM2 ITM2C SEZ6L TNK2 HSD11B1L FNDC9 NACAD CFAP90 CTNND2 HMGCLL1 SNU13 PTPRA ASB3 TMEM229A MTSS2 SMIM10L2A IGIP PTPRN2 BTBD17 AMZ1 CCDC88A NR4A2
CCDC181 CEP15 DISP3 GRIK4 PHLPP1 TUB OMG DBX2 TUBB3 TMEFF1 SCG2 APLP1 GPRC5B INPP5F DENND6B ABI2 ASRGL1 DNAJB2 KLHL32 HTATSF1 MLC1 CIMIP5 SYT17 MEGF10 WDFY3-AS2
KNDC1 TMEM231 FAM219A NUDT11 DYNLL2 P4HTM CDH20 MPP2 CST3 CSRNP3 SCG5 ATP13A2 GPR37L1 POU3F3 ZNF667 PLPPR1 DSCAML1 MAPK10 FAM107A DCTN1 OTUD6B-AS1 BBS5 CBX1 DZIP1 LINC01114
ENOPH1 NGRN SOX8 FMN2 GNL1 CPEB1 DIRAS3 LSAMP STMN1 HDGFL3 NEIL2 CFAP263 ZDHHC22 CELF3 DTNA PLPPR3 CTNNA2 ATP6V0E2 HES6 B4GALNT4 FAM47E CHD5 GPM6B PNMA6F EHMT2
